Organism: Mus musculus (genes given as human orthologs)
Source: Harmonizome dataset ENCODE Histone Modification Site Profiles (part 4 of 4)
Set type: histone modification site profile
Association: gene-histone modification site profile associations by modification of histone near gene in cell line
Measurement: histone DNA-binding by ChIP-seq

Genes, continued:
KRTAP3-3, KNL1, PTMS, PCYOX1L, ELOVL7, CHLSN, FUOM, DCAF17, ATL3, CTTN, MARVELD3, GJB3, ABHD15, MIER3, OR2T4, ACY3, ENPP1, ARF4, ANXA6, FBN1, APBB1IP, PPFIBP1, PLA2R1, CTNND1, LEPROTL1,
GLT6D1, RABGAP1L, ATPSCKMT, MIGA1, EXOSC2, BLVRA, FCER1G, KMO, GOLGA2, PSMG4, JAK3, APOC2, SNRPD1, DDX31, AMOTL1, SHMT1, DGUOK, CXCR1, SDR42E1, SLC29A4, EN2, FKBP4, CERS6, IGDCC4, MED24,
ABCA8, KLHL18, ASB10, FLAD1, BLZF1, NSUN4, COPRS, HBZ, EPHA5, DNM2, SLC22A3, RIMOC1, COX19, CFAP418, RPL39, SDF2L1, DDB1, NR2E3, RPL15, RAB8A, SEC14L2, SARS1, DYNC2H1, MNDA, SMC6,
TOGARAM1, DCTN5, GRB14, ATG14, ATRX, RPP30, PPM1J, PTPN14, COLGALT2, PTS, CYP20A1, SLC25A4, HNRNPL, CNOT6L, HMOX2, KLRD1, IGSF8, MDFIC, CRH, ERCC5, NDUFAB1, SENP3, FANCD2, SMARCAL1, MAP2,
BEX2, PCDHGB3, GPR85, NKD2, GLS, SCRT1, ANKRD28, HMGXB4, CSF3R, GTF2H4, CFAP410, SMARCD3, ARMC5, CDK2, HSH2D, MLYCD, RPL9, SLC25A40, CTBP1, ITGA5, GAPVD1, FAM76A, NFXL1, ANKRA2, PLXDC2,
ITGB7, NPAS3, EIF3C, AKIRIN1, FSTL5, SPAG9, CDKL5, NAT14, ALMS1, NAPEPLD, GLB1L2, IMPDH1, GRIPAP1, NPTN, MMP16, CA3, DOCK5, DPP10, FGF14, FAU, HS1BP3, NOC4L, NAXD, MTRFR, LAP3,
HIVEP2, GRIA4, SCAI, GMPPA, PLK5, PHYH, BBS4, FNTA, RGP1, DAZAP1, GDF6, DHCR7, LPGAT1, PGBD5, FRMD6, GBP4, CCBE1, CDADC1, SELENOT, PRKCQ, SERGEF, IFNL2, PPP1R3G, KCNG3, MEGF9,
SNAPC2, H4C13, PARP6, RPS19BP1, IFT43, HOXA11, KIAA0930, FSAF1, SHC4, CYP1B1, SEMA6B, APBB1, GNB4, DACT2, AAAS, MCTP1, ENO2, SH3BGRL, FAM171B, APTX, AGPAT2, PRUNE1, SNORD35A, PHYHIP, CDH12,
DYRK2, RSL1D1, NOTCH3, SAMD12, SMPDL3B, PYROXD1, KBTBD3, PSPH, ARMH1, DOCK3, POLR2H, EP400, LYSMD3, MINPP1, FBXO45, DPYSL2, PRSS23, ATG4C, IFFO1, PPP2R5A, ADD1, SOX3, PDE6D, NLGN2, EIF4E2,
OAT, CYBA, EPHA10, ACTL10, PPTC7, PLPP2, SLC3A2, BOK, SLC44A5, PSMF1, DUS2, ABCB4, SNAPC3, P2RX1, SBNO1, PDE3B, PDCD7, DCTN2, SNORD52, DRD3, FECH, ATP6V1F, MKS1, RPRD2, MIR5100,
CSPG5, KCTD11, RFFL, PARK7, LHX9, FBF1, CCDC112, NUCB1, MICU3, RAD18, SLU7, SIX3, HSPA12B, SF3B1, DDX23, HSD17B4, SLC6A12, ICAM1, SMYD4, NME6, NDUFAF8, CCHCR1, SNORD100, SHISA8, CLDN20,
PPAN, ACTA2, SCO2, IL1R2, ELMOD3, ABHD16A, CHD1, SIAH2, CDR2L, NAT9, DCPH1, DNAH7, LBX1, FBXO8, MYO5C, PSMA4, SPIC, ETFBKMT, GSK3A, PWWP2B, SGCD, METTL1, KRTAP12-1, POT1, PIK3AP1,
PEX12, NUDT2, CYP11B2, SNRPB, B9D1, AFF2, NKG7, POC1A, NOP14, FARP2, CS, NOL10, CALM1, PRDX5, SLIT2, ALKBH6, C14orf180, ENTPD5, OSBP2, RND3, HSP90AA1, PXDC1, MRPS9, PTMA, NFATC2,
COPE, CRABP1, CTXN1, SNTB1, MSL1, SPINDOC, SPG11, ASTN1, EPOP, MOGAT2, LVRN, LATS1, COPS7B, RHCG, SMDT1, F2RL2, FGFR2, IL1RN, BCL7A, FKBP9, RPL35, PLIN2, KCNJ12, ICAM2, GOT2,
MSR1, SLC6A9, CASZ1, RPL8, RIMKLA, DLX5, BPHL, COL13A1, ARMC8, LRRC27, MROH5, MYRFL, CETN3, RPS8, LRCOL1, HEATR3, HLA-A, LIAS, BAZ2B, MAP7, MIXL1, PGGHG, CXCR3, FASTKD1, NCOA3,
HNRNPUL2, IQGAP3, MAP1S, HSPA5, FAM199X, AGTR1, CAMKK1, REPS1, KRTAP1-4, SIRAL1, PML, NRSN1, ALAS1, PAPLN, PAXIP1, PCYT2, FXR1, CHST3, ALG9, NANOS1, ADAMTS20, SLC19A3, GARIN5A, KRTAP4-4, BTRC,
BTBD1, HINT1, PES1, SLC36A4, FSCN3, FNDC3A, FOXI3, CIAPIN1, RAB29, FGFR1, LRP6, DBNL, GALNT16, RNF169, ODC1, EIF2B2, PAXBP1, KCNJ11, GNGT2, ATG4D, KLF5, BAX, PTPN3, CMTR1, AHCYL1,
C9orf152, NAP1L1, HARBI1, ABCF1, CLBA1, ACIN1, CDK1, MTERF3, COMMD2, SETMAR, NOS1AP, GPATCH4, GATAD1, POGZ, RTN4R, C19orf38, HOXB6, DBF4, OR2F1, RAD51AP1, CBLB, FAHD1, COMMD8, IL17D, PPCDC,
ACVR2B, SNX1, CCDC38, POLR3K, P2RY14, HOOK1, GALR2, RABGGTB, GJC1, RMND1, BHLHE22, CD46, CC2D2A, PRIM1, PACRGL, BLOC1S4, LRRC71, GPSM2, GGN, HACD2, PCID2, OR10K2, KBTBD7, ENTPD2, NOL9,
MIR449C, EFNA3, HMBOX1, PMM2, SLC6A20, GINS3, PRMT7, HCK, HPCAL4, GALK2, MOSPD2, SDF4, SIRPB1, DEXI, BRI3BP, ANKRD34A, EPB41L1, ASPA, RGL1, DCLRE1B, CCDC17, GYG1, ESRP1, EYA2, NUP85,
SLC4A8, QSOX1, EI24, ANP32A, SLC49A4, FOXO4, GNL1, ATP2B1, CAPN10, SATB2, GJB5, POMK, ELAC1, PEMT, RNF152, LLGL2, LRAT, SLC8B1, GPRASP2, CAPN9, CD40, IDH2, HRH3, RGL3, CCDC13,
FAHD2A, JUP, JAK2, FBXL20, FBXO11, PRDM5, NFIB, HARS2, PTDSS1, KIF3B, LOC102288414, LYSMD1, PCSK4, NFS1, ERI1, SLC37A3, B3GNT3, LAYN, FOXRED2, NAA38, COG8, FHL3, C17orf58, RPS13, CDA,
CASK, KLHDC10, AASDHPPT, NKAP, SCRN3, CORO1C, PI4K2B, E2F2, SEMA6C, GPATCH2, RUNDC1, SH3BP4, KRT18, DMAC2, DUSP16, CEP112, SHPRH, ESPN, NPC1, MAL, KLHL7, CCDC190, LAMA1, PROS1, SNORA68,
IL13RA1, KCNQ3, CALD1, SELPLG, PKD2, GRHPR, NACAD, C2orf72, KCTD13, KLF15, RPL30, EGLN1, BAD, FDX1, DENND4C, ERCC2, ANKRD33B, FBXO42, MTX2, GOLGA3, RTKN2, AVL9, CLDN5, NKAPD1, SF3B3,
DRC11, SHANK1, LGALS12, CDV3, CCDC150, SEC61A1, ELP4, PSMD7, GNA12, FAM43B, ANKS6, PHETA1, PPIB, C1orf35, PSKH1, CFAP299, RPS20, NPEPPS, GPR158, KIF5C, DYNC1H1, PTP4A3, CD200, CDIN1, PTPRN2,
ATG4A, ANTKMT, IFT140, SLC25A35, ATXN2, KCNJ2, NIBAN2, IREB2, DHRS1, SMG7, PSMD2, OSTM1, CD86, MIR34A, SEC61B, MYBL2, ATP6V0D1, NUP43, CENPM, MRPS18B, SAA1, C11orf58, CTSH, GREB1, COQ10B,
COPS7A, REM1, CAMSAP3, CRY2, ATOSB, ENKUR, MIPOL1, RARS2, ATP1B3, DBR1, MAP7D2, ORC3, MRPL43, POMP, MOAP1, ARID4B, CYP46A1, CAMSAP1, FBXL2, PIP4K2C, DNAI1, PLEKHB1, ATP5PB, PCNT, PISD,
COL4A1, DSG2, NAA20, SLC25A32, SCARF2, ERLIN2, HIGD1A, CD83, CCL21, FREM3, MIR130A, DYRK1B, SH3RF3, OR1N2, CCDC88C, ANXA2, QSOX2, DGKE, SLC46A2, FBXL21P, CCDC185, GUCY2EP, CKLF, BMP6, CRLS1,
CCL26, AMDHD1, OSTC, PALM, EXO1, KIF3A, ABCA1, NOVA1, AGPAT4, DENND11, RNF135, HMGCL, PLEKHH3, RBP4, LACTB, BCAS2, ACKR2, CYSRT1, PYGM, SCPEP1, MYO1F, GADD45G, FGD6, FBXO3, CDK6,
IFT20, SNORA33, RAB3GAP1, NFYB, APBA3, GFRA1, RPL38, ADAM12, LSM10, RNF5, KLHDC8A, RRAGD, EBF4, APBB2, GLIS3, NAPRT, HNRNPUL1, PTK2, FANCA, HMMR, CYYR1, GNAI1, EGFL6, PRDM2, RBM41,
MBNL1, H2BC1, ARK2C, PTCHD3, SLC25A1, ADAMTS7, KCTD15, REEP6, FAM174C, RPL37A, ADRA2B, PRKRA, AKAP5, FUS, LPCAT1, IMPACT, SOBP, BCL2L11, EMID1, KRTAP21-1, PIGA, ACTR5, DNAJA1, C6orf141, CTDSPL,
ADAM5, PEX26, LRFN4, MRTFA, MRPS23, PDE8A, PRPF19, ANAPC7, KCTD12, HMGCS2, RAX, IFNLR1, CARMIL1, COG1, BPGM, GPSM1, GGT5, RAB26, CDIPT, CHFR, SIT1, DEF8, CIDEA, SLC6A17, IGFBP7,
MALSU1, PDSS2, ATP5ME, FES, BTBD16, MRGBP, SPATA1, NR2C2, LAT2, ECI2, LUZP1, NISCH, ARHGAP21, MAMLD1, APOO, CABP7, GCH1, PRELID3B, DOK7, CLIP3, GRAP, ATP5MC3, MFSD8, KHDRBS3, CERKL,
SNHG7, H3-3A, RAD51B, ADAMTSL4, PRADC1, HAUS7, KHDRBS2, DACH1, MYL12A, GBP2, SLC5A11, SMOC1, ANKRD12, ABHD17C, SMTNL2, BTBD6, GAS5, DYNLRB2, IL6, RPL36AL, ADRB2, COL5A3, RASL11B, RPAP1, ANAPC1,
B4GALNT4, DIPK1B, LINGO3, DPYS, DCTN3, PPME1, DUOX2, KIF3C, CCR1, NRCAM, CTNNA1, MLST8, ATP13A1, GNG7, RNF14, KREMEN1, NAMPT, DNAJC3, NUDT14, CDC42BPG, FIP1L1, CACNG4, PRR16, EGFL8, HUS1B,
MAN2B1, EIF2AK4, NDUFB2, RPS3A, MAGEB17, PSMD4, IFT27, GTSE1, GSG1L, CRIP2, FBXO44, FBXO17, F10, ATR, LAMP1, GINS2, TMT1A, OAZ1, LZTR1, GAS2, SEC24B, SCG3, GPD1, SLC6A15, GTF2I,
CCDC124, CIPC, RNASEH2C, PCDHAC2, NTRK2, POLR1G, OST4, RAD54L, RHOBTB2, FIGN, ANKS1A, CLIC6, NEK2, SNORD65, SNORA70, MEF2A, SLC23A1, MLF1, DNAJB4, PTCH2, DPY19L4, COPZ2, CARS2, IKZF1, LAMP2,
NECAP1, IL15, CBX4, SH3GL3, N4BP2L2, CETN2, COL25A1, PATJ, ACAD9, CHRNA10, BRK1, ATP6V1E1, MMAB, SMURF2, ROMO1, KCTD7, DENR, RPS11, DDN, ANAPC13, SIRT4, AAK1, RNPEPL1, HRK, ENG,
MIF4GD, SNORD93, H3C3, CYB5R2, SPATA24, LAMTOR1, ERCC6L2, CDYL2, RSPRY1, REV3L, MATN1, KCNH6, APIP, CD7, COX20, NDUFV3, KLHL12, CSMD3, OR52N2, PRPF40B, KPNA4, GPATCH8, SLC30A9, BAZ1A, DLAT,
EXOC2, IL1RAPL1, RBM24, ERP29, EIF1, FBRS, CDKN1B, CTDNEP1, ITGAL, SMIM7, RMP64, HNF4G, E2F7, ITPKB, RINL, MIR223, PUS10, GP5, GOT1L1, ORMDL1, RPL36, MIR17, DGCR8, PEG3-AS1, FOXA1,
KCNJ5, HOXA9, AGK, MS4A7, CA12, ELP1, CMTM8, CTSO, EPHX1, CYB5R4, FLT4, NUDT7, MLLT6, HNRNPAB, NUDT22, LIN28B, RAD17, SORT1, PIK3R3, POLR3G, SELENOP, NPY2R, GPR162, RABL6, ARPC5L,
PAK4, MRPS33, NXNL2, SDHAF2, PTPDC1, SNTG2, CRYBA4, DMBX1, CNOT8, HMX3, DUSP7, PUS7, DKK2, RCC1, H3C2, RWDD4, MAPK13, MCRS1, GPAA1, CCNT2, PCYT1B, CHMP3, NTPCR, DRD5, ADAMTS17,
MUC13, GPX3, RAC3, MCFD2, CD69, NECTIN3, CCDC85A, NKX3-1, EIF4ENIF1, SLIRP, LETM2, PWP1, OR2Z1, CDKN2D, DMKN, PLK1, KLHDC4, CNRIP1, SLX1B, SACK1D, FOXD4, FOCAD, COL1A1, SNX3, ABRACL,
CCDC9B, NHLRC1, EEF2K, SLFN14, MAD2L1BP, GABPB1, PTPMT1, LY9, SLC25A30, DNTTIP2, PLPP3, BCL6B, HDAC2, RAB18, RAD1, ACAT2, SLC22A15, CHAD, SCX, SHOC2, MXD4, GTF3C5, ISYNA1, CBFB, SEZ6L2,
PJA2, AKAP12, AANAT, IER5, RAB28, PCDHGB4, CYFIP1, COPG2, LDLRAD3, KRTAP4-7, ADAM3A, HNRNPA1L2, FAM220A, ODAD3, PACSIN2, DPH6, DNAH11, METTL16, SLC40A1, GATM, SMC5, LCMT2, NDUFA9, ERLEC1, SLFN13,
SNX4, ABR, B4GALT5, H2AJ, MRPL11, PFKFB2, CORO6, ACD, MON1B, SF3B4, LHX4, TRMO, GAK, SHISA7, PSMD6, RAMAC, C1QL3, DYM, GPC5, FZD2, AAR2, CD2BP2, CHD1L, SLC66A1, AIFM1,
RNF6, DLL3, RSPO2, METTL15, ADCY2, COMMD7, SLC37A2, HIC1, NAGK, NFKBIZ, DCAF13, CFAP96, RPL14, SEMA3F, RAB11A, OR52L1, HDAC11, SNORD87, CRIP3, HSF2, CDK8, GLRB, LARGE2, S100A13, FGFR1OP2,
POLR1A, SLC7A2, IRF9, PLCB3, MEMO1, HEG1, LMAN2L, MDN1, MOB2, EPHB1, CNOT3, PLXDC1, MKKS, CABIN1, POU3F2, ACTB, ECEL1, PCDHA12, GSTA1, SLC8A2, SLFN12, MYOM1, PUF60, NCMAP, MSANTD3,
SLC26A4, PGBD1, PPP3R1, PSMC2, ODF2L, NELFB, PACS2, KCNA1, NPAS4, PLCXD2, NENF, CHD7, PGAP1, ABCA2, H2AZ1, CDC37L1, CD151, AK2, MUSTN1, MDK, DBN1, PCDHAC1, EFNA1, ING5, CASP7,
MECR, IAH1, PHF11, FBXL14, NPR1, DDX50, SESTD1, DRG1, PNPLA6, BCL2A1, RHBDD2, MERTK, MYH10, EEF1AKMT2, HOXB7, MBD1, GFI1, SLC9A7, TMEM121B, FBXO7, RAD9B, ATL2, CHMP1B, NDUFV1, FGF4,
DKC1, RPL31, P4HA1, PTBP3, SPICE1, ELF3, SCN1B, RIPK4, CUX2, DZIP1, RNF220, ATAD2, RNF19A, FAM120AOS, PPP1R8, GCC2, OSBPL11, LY86, CCDC122, PARG, CNOT9, REEP1, HDGFL3, PDIA3, SKIL,
DSTYK, LIN7C, MSANTD1, ITGA9, POLE3, C16orf54, MIEN1, GCLC, ECHDC3, ECPAS, PLXND1, DNAJB11, HERC3, GTPBP10, TASOR, KIF13A, SIRT1, SNX33, PRPSAP2, DDX11, LIPA, ERICH6, MRPL39, ANKRD35, KDM2A,
KIF13B, PAK6, DLGAP4, NDUFB3, OR8G2P, EMP3, JUND, DRC7, CD52, ARMH3, CA5B, HABP4, CHCHD1, HOXD11, ALX4, MOS, PPIE, PSME4, MFAP1, SLC10A7, PNISR, CXCL16, AP4S1, NUFIP1, FTCD,
BTBD7, GDF5, LRFN3, CD2AP, LRRC25, CDC23, DLEC1, IZUMO1R, LRIF1, NUP205, PFKM, MYO1A, PECR, ATP6V0D2, MUC1, ARX, CCNL1, DTX3L, C1orf21, ALX1, CCDC59, HSPA14, DYNLT3, NRDE2, FOXS1,
MORC2, CYP51A1, RNASEH1, PDK2, PRTG, MYO5A, MAPK9, IL2RG, HRH4, KCNC3, INHA, MIR22HG, POLR3C, SLC26A5, C1QTNF1, C5orf22, PLD5, NF1, ACSS2, SLC35B2, KICS2, PID1, MCM7, ACSL3, CHN2,
DNAJC9, NXN, NEK7, PPIL6, ANGPT4, FAAP100, AUTS2, RBBP6, SIPA1L1, PSMD9, EPB42, SLC16A3, MIR183, TLE5, ATP6V1G1, HSD17B12, LMO7, SHCBP1L, GPC4, SNORD73B, KPNA6, PLEKHA8, ADAMTS5, RNF217, NUDT15,
NIFK, C2orf81, PCSK6, SMCO2, GEMIN6, OSR2, PSMB2, ANP32B, PIK3C2B, L3MBTL2, CDNF, PCDHA4, COQ8A, PSMD8, LRCH2, MRPS2, FBXO25, SCTR, CHRDL2, MCM10, MEIOB, CHI3L1, PTPRG, GPR31, MAFF,
MAP4, MAML3, PRDM14, MEX3A, MSH6, MTNAP1, FUNDC1, SH2D1B, PLEKHH2, MSH3, PFKP, RANBP10, SEC13, RAP1GDS1, MAPKAPK5, NKX2-3, POLR1C, RNF182, NECTIN4, DDX41, FOXG1, EXOSC5, KPNA3, SNHG3, MYC,
SLC2A6, OLFM1, SAP30, PLSCR4, NDFIP2, CLN5, MARK3, KCTD20, HECW2, RPGR, NMRK2, DCUN1D1, NEUROD2, HOXA2, BEND3, NADK2, EGF, PRXL2A, C7orf57, IL27, LRRC40, SPATA2, RXRG, EHBP1, SHISAL1,
MUL1, DGLUCY, INPP5K, DIP2C, NACC2, NCAM2, PCDHB9, MIR18A, GAREM1, CLK4, CDC42SE2, FAM219B, KBTBD11, CRACDL, KDM3A, ADGRB3, RPLP1, ATPAF1, PNPT1, HUWE1, CSF2, LRRIQ3, OR1L6, POLR2J, PM20D1,
BMP8B, RBM7, SLC25A21, CDC26, REX1BD, GPT2, ACBD7, RIT1, RUNDC3A, CFAP69, MPP1, CSGALNACT1, CCER1, BBS10, AARSD1, GPRASP3, KCTD19, PDZD4, SLC38A10, GUF1, ADAM23, ARHGEF40, MAMDC2, LAMTOR4, PDCD2,
NTSR1, FGF5, KCNJ4, SEPHS1, ARFGAP2, RAB5B, AP1S3, POGK, EXOSC1, CST3, C2CD2, DCK, ALKBH3, MEOX2, PA2G4, DOCK4, HMGB3, SGTB, FBXL8, FRS3, METTL2A, MCM6, CST7, REXO2, DOK3,
BSN, GDPD2, ADAM19, PFDN1, FBXL6, GLRX, MCIDAS, NDUFA11, MIR323A, POGLUT2, NOTCH2, SNORA64, FASN, APLN, SLC35F2, DDIT4L, NFYA, MAPRE3, PDLIM2, ITPR2, PIM3, MMADHC, RPS6KA2, ANKRD10, ATF6B,
CWC15, C5AR2, MAST4, RCSD1, CCDC22, LONP2, LIPG, FGF9, CARM1, CBX3, CDC25B, OTUD7A, NMRK1, PMPCB, MBTD1, CCNK, RABEP2, ADAMTS10, ARHGEF18, GABPB2, DNMT3A, LSP1, AGTPBP1, CHST10, ANKRD13C,
MCOLN1, GDA, GGCT, METTL21A, C3AR1, PIP5K1B, CDK5R1, GRIN1, DNAJB9, IARS2, SETX, ACSBG2, OR52K2, GIMAP4, FDX2, PFN3, PKD1L2, IFNB1, GAS2L3, IFT38, IQCF5, AIRIM, HOXC4, PDZD9, PYGL,
SHKBP1, C1orf53, RAF1, CYB5R1, PPP2R5D, MYO10, FHIP1B, MRPL50, GMFG, NDUFA5, FOXB2, ACTA1, IL1B, SOS2, DDOST, MIR299, SCRN1, JOSD1, SPC25, HSPA9, KITLG, HADHB, CDC6, MIR152, NUDT13,
EXOC1, MPZL3, PYGO2, CCDC85B, CREB5, DUSP2, PRPF18, PPM1A, RRP15, MMS22L, HMOX1, NOP2, PURA, CTSD, ARHGDIA, CEP85L, FOXD2, DDI2, PDE7B, ATP6V1B2, SHISAL2B, RPL27, KCTD21, AMACR, PDXP,
PRKAA2, FAM149B1, PHLDA2, ETAA1, PROSER2, FBXL13, PITPNA, ERCC6L, FAM117B, MIR1199, PPM1N, PKP4, SKOR1, LCLAT1, GPHN, EOGT, HYKK, ADCY8, SDK1, SMIM24, PFDN2, ISY1, BCCIP, CHMP6, IGFBP5,
PDE8B, CALY, TMEM266, ADIPOR2, COL23A1, ARG2, C6orf89, PIMREG, LYRM7, H2AC13, NRROS, CBLN4, CTR9, PLA2G4E, DGKK, ACTR1A, PCBP3, GCAT, EMCN, CHL1, EMILIN2, IFTAP, AP1M1, EGR2, MCTS2,
BLOC1S5, PINK1, HSPE1, COBLL1, C12orf71, ALAD, OPRD1, IRF2, MXRA7, DST, ANKEF1, PAK3, DNAAF19, SEMA4B, NCBP1, OGA, EIF2AK3, NDUFC1, DMTN, SLC35F1, SNAP91, GALNT4, MPC1, CD19, RBM33,
PRICKLE1, RAP2C, BTG3, KLHL22, CUX1, MEGF11, BORA, RALGAPA2, SENP2, MYO9A, LINGO2, KRT79, APLF, IL1RAP, IGBP1, ANKH, SIX1, UTP4, FOXF1, MESP1, GPR183, CRELD1, HACL1, P2RX7, CCDC158,
OCIAD2, DIXDC1, CACTIN, BHLHA15, CISD1, RECK, BBS7, PARD6B, MPZL2, AKR1E2, FBXW8, NUFIP2, OCEL1, HOXA10, HR, RNU11, DRG2, ASXL1, FHL2, MTIF2, GAS6, PRR18, KHDRBS1, DAGLA, CCNQP1,
POGLUT1, ALDH7A1, ADGRE5, PRKD2, MACROD1, FGF11, KCTD6, FHDC1, HSF4, SCAMP1, SNHG9, SLC25A16, CHAC2, SNORD43, GPR135, RAD23A, SHB, GADD45B, ITGB8, EWSR1, GIMAP8, NR0B2, RAPGEF6, MCCC1, CAPRIN2,
FARSA, GRSF1, MAP1B, FAM234A, PEX3, IFT88, EHMT2, EIF4G2, SALL3, NDUFS8, AGGF1, CLEC1B, CRAT, NCF2, CALB1, RACK1, MUC5B, PAPOLA, ATAD1, IRX5, MARS2, LRRC57, NTN4, GLT8D1, CENPF,
MEA1, ENDOG, RNF138, DTD2, GPKOW, PEA15, RSBN1, BMS1, COL4A3, COMMD3, CACNA1G, IQGAP2, JAM3, FOXO6, ARPC5, IFNAR1, RBX1, ACKR3, NUCKS1, INA, SLX9, PPP1R21, CREB1, PATL1, CHRAC1,
SMARCA1, C17orf100, PPP1R9A, PRODH, PPP1R2, AJM1, MBD3, GRM6, ATP7A, SHROOM1, PRKAB1, MCM3AP, CDC16, SLC30A6, PBX2, AGBL5, SLC35B4, FXYD6, MORN1, GSTA2, GPBP1L1, GAR1, EIF3K, PSMA7, H2AC11,
SEC14L5, KATNB1, GDPGP1, KRR1, SFR1, COA8, FBLN7, SELENOV, ARFRP1, SF3B5, MIR503, HSPH1, LGI3, PKNOX1, RABL3, PRSS35, EEF2KMT, NRIP1, IER3IP1, COXFA4L3, HOMER1, PRDM4, LIF, PAICS, CDS1,
NCAPG2, NANP, ARL15, GPR39, IKZF4, S1PR3, PDK1, ACP6, TSLIG3C, PLAAT3, CAPRIN1, SEC31A, RAMP1, PEX5L, SENP1, COL4A6, SAR1B, PKD1L3, ITIH4, DIP2B, EPC2, BAG1, RAB24, SLC27A2, HDDC3,
MAP3K8, INPP5B, SNUPN, MSANTD2, C5AR1, MEN1, SHOX2, CCDC68, DMRTA1, PPP1R14A, CACNA1B, AHCYL2, CALB2, POM121, CCDC177, RBMX2, NOP56, PAX6, MAPK1IP1L, ABCD4, HPF1, CRYM, TIMM29, IPO4, KAT2A,
NPL, SHISA5, NFKBIB, DLX6, SDHAF4, PEX14, ITGA11, EDEM2, KAZALD1, HEMK1, CALML4, NDUFC2, MPZ, GPR153, MRPS25, DNAJC27, SLC37A1, SHTN1, C5orf63, ODR4, CNOT7, PIR, RNF123, IGF2R, SOAT2,
WDCP, FABP1, PSTPIP2, CKAP2L, NPHP4, RNF111, CLP1, EXTL1, RBM15, CENPP, NDUFS6, AP5Z1, PCDHB10, DUSP15, CASP8, TMEM131L, SKP2, SCML4, PHF12, ASTN2, SPAG6, NHS, H3C7, ACTR3B, RAB3IP,
ARHGAP17, ANGPT1, RBM12B, NRG1, PSME3, CCDC174, CILP2, RANGRF, SLC2A4, ACRBP, DIRAS2, SLC52A3, EZH1, BCL7B, NEXMIF, MLLT10, LTV1, SLC36A1, CENPS, MMACHC, OPCML, HSPBP1, LRRC3, ORC2, BCL11A,
DUSP12, CEP85, E2F1, CAVIN3, SH2D4A, NAGLU, TENT2, NEK6, PITPNM2, RPL11, DUOXA2, FRY, POMGNT1, FBXO32, CSPP1, CAPN7, MPP7, MIR3065, KCNC4, P2RX6, PTPN21, CTDSP2, PIK3R4, NDUFB6, MYO1H,
PGGT1B, SNX15, METTL14, NDUFS7, MAML1, DIABLO, MLXIPL, CFTR, CCT4, HIPK2, PLA2G2E, HNRNPK, RHPN2, BLVRB, MNS1, C4orf33, PCNX3, KIAA1755, MBTPS1, RASD1, SAMD4B, SPATA20, RBL2, COG3, OGFOD3,
COX5B, LRRC47, SNRPA, RABAC1, CELF4, PRXL2B, KLK5, SLC25A3, RDM1, MIR203A, MIR128-2, NFAT5, DECR2, NMT1, CFAP126, SNORA7A, LRRC8A, IRF7, CHMP7, HDDC2, FBXL15, DYRK1A, LARP6, B3GALT2, NKD1,
NCF1, EPAS1, SASH1, ALDH5A1, ACOT1, RUBCN, GHR, KDM6B, PCDHGA5, LRRC28, BAG3, AATF, PHYHIPL, ADAM10, S100A6, CHRNA3, API5, EIF3B, COMMD9, MRNIP, NDUFA1, SGCE, ARSB, AMN, GPR160,
MSI1, KIT, SEMA6D, KCNH4, RPS29, GPR157, C20orf173, SNX27, SCAMP4, RPP25L, RHOJ, PRLR, LTB4R, FXYD7, COX10, AKT3, RCAN2, CEBPB, CIDEB, PAPSS1, DNAH9, ERAL1, FYN, CXCL11, GTPBP4,
FMC1, ATP2C2, KIAA0513, HINT2, MORF4L1, ADGRF2P, HCFC2, PRR22, PHF5A, DKKL1, CSRP2, GTF3C2, P4HTM, DCUN1D3, IRAK1, RHOBTB3, NIPAL1, MTERF2, KIDINS220, ADNP2, PPP4R3B, CHRNA5, PWWP2A, SNORA61, NOXO1,
AHRR, BICDL2, SNRNP27, TEKTL1, FZD1, CA5A, CCT5, SAP30L, PEX2, FOXP2, ADCY3, MAFB, CLEC9A, RNASEH2B, RRP12, ADGRA3, HARS1, ARID4A, MIS12, INPPL1, PPP2R5C, ODF2, ACADSB, PPP6R2, NDC80,
KCNT1, KIAA0040, CIMAP2, GLS2, GRP, IPO7, ATAD5, KCNH1, OR51G1, COX7C, CAPZA2, CDK4, BBS5, PREX2, SMCR8, ANO8, GTPBP3, POMT2, ATP13A2, DHX9, ABCA3, PSMD5, DEF6, SLCO4C1, FOXO1,
SPRING1, PARP11, PTCD1, C5orf15, RELL1, PGPEP1, SPG7, HIVEP1, DEPDC1, DIS3L2, PRKAR1A, ARSK, NOL6, SLC27A6, ACOX3, PPT2, LEPR, RPS6KC1, CYP4F2, PCDHGB6, SOWAHC, CHST13, SCNN1A, PCDHB14, MARCHF7,
LYG1, RBL1, ABCC8, DNASE1L1, HS3ST3B1, RNF216, H2BC4, SERAC1, RELL2, MED15, GTPBP6, ENTPD4, NFIC, BKGD, ANKRD11, MIR218-2, HPSE, CHRNA7, PIGL, DNAH17, PBRM1, AMBRA1, DNA2, FAM184B, PNPO,
M6PR, HMGA2, PGP, MIR494, EVX2, HPCA, ATG5, PEX10, ACER3, MANBAL, METTL13, LRG1, CDKL4, LONRF3, CFAP77, GLE1, RYR2, GPR137B, ORC1, KLC3, PERP, KDELR2, PROCR, RFXAP, NR2C2AP,
IQCK, RGS9BP, IRAK4, MCM3, NARS2, CANT1, CCSAP, HTR5BP, GALNS, POU4F3, PHKG2, RPP14, CCDC40, MEFV, ATP5F1C, CTSF, REEP5, MYB, DRD1, MIR10A, SLC11A1, MRPL40, MRGPRE, C14orf93, FBXO2,
RPGRIP1L, BTC, CEP192, FLVCR1, LMTK3, F7, FBH1, NCS1, H4C12, PSMC4, PRKDC, ROBO2, RAB3B, RGS17, NEK3, BCL2L13, SEMA3G, PRR12, RBBP8NL, NCF4, MIR148A, KRTAP16-1, EVL, HRH2, MINDY1,
MAPRE2, SNAPC4, IFT22, SBK2, NOC3L, ATP9B, AQP3, PDYN, OSCAR, NAA16, FEM1C, ANKRD29, PPP2R3C, COQ9, ECHDC2, FLYWCH1, RUVBL2, ACTR6, H6PD, NES, GRPEL1, SAP18, GSN, PCDHGB1, ABCA7,
PITRM1, CLSTN3, PRKG1, GABRG3, MPHOSPH9, OSGIN2, RRBP1, ARMCX2, ARHGAP9, MRPS11, ARB2A, HTATIP2, CPEB3, LTBP4, KBTBD13, SLC7A11, FASTK, C11orf96, MYBPC3, C2orf80, CNR2, RFX7, KLHL28, PSMD1, PTDSS2,
ERMP1, DHRS11, PSMA6, MRPL28, RNASET2, RFC2, HLA-E, MLF2, PRUNE2, RPAP3, PVR, PNPLA3, PF4, BGLAP, NPAT, NKX2-4, CTSL, PECAM1, MTMR3, RAB27A, MRPL18, CITED4, CCDC78, PPP3CB, DGKG,
LPAR6, NIBAN1, DPEP3, EEF1AKMT3, OVOL1, CD24, BOLA1, ADGRG6, SLC45A3, FADD, RWDD3, PCGF5, TENT5A, PRR3, CIMAP1B, RBM42, LRTOMT, ICE2, KCNQ1OT1, CRYL1, DGKZ, KLHL15, CTDSPL2, C2CD4C, NSUN7,
ARID5B, SDC3, CACNA1A, DNAJB6, C1orf52, HTR1D, DOK4, DBNDD1, SEC61G, SNORD4A, EFNA4, FAR1, DLG5, NDUFS4, COQ4, RNGTT, PCOLCE, SCN3B, ABT1, CD28, DCAF8, PLEKHB2, PNCK, COG2, PTGFRN,
SCAF8, FLVCR2, SLC19A2, KRTAP26-1, CYP2B6, PUM1, SHISA9, CUEDC1, MICAL1, RAB36, HMGCR, SMAD1, LZTFL1, RAB23, SPATA6, SLC12A7, RAB25, FAAH, RBM10, HYAL2, AIF1L, RHBDL3, ABTB3, CHST14, GBP3,
CPEB2, MYO1B, BBOF1, RAD51, RHOA, NPNT, KCTD17, QKI, MFSD2A, EMC9, CCDC107, CABP5, MAP4K5, SNHG6, SHISA2, PIGY, HDAC6, CUL9, ACOT13, NSUN3, KNDC1, ASPNAT, BMPR1A, ELP3, GLT8D2,
C19orf81, ERGIC2, ASCC2, AOAH, IPO13, DOCK9, ACTL6B, LRP3, MRPL53, SH3BGRL2, RASGRP1, OXTR, SNORD38A, HERC2, SLC25A45, NCKAP1, H4C9, ADRB3, RANBP1, B3GALT6, HOOK2, ID4, NCSTN, PLLP, AIP,
WASHC4, GPRASP1, PALM3, DENND10, ATP6AP2, RASEF, RGS1, CFAP298, P4HB, NFKB2, IL27RA, IDNK, MIR379, AP2S1, PCNP, ACVR1C, JAML, CYP27B1, SENP5, RBMS2, DCAF6, SLC25A31, PUS1, PIGV, LOXL3,
FBXO28, KDM5B, NRG2, CDC42BPB, RNF32, KLHL34, SLC44A1, RAB33A, AGPS, IFITM2, BABAM1, COQ5, ARMC10, RHOC, TMEM250, RBAK, PCDHB15, LSM4, ABRAXAS1, H1-3, NUDT10, CTC1, NKAIN4, ADGRA2, SNRPD3,
NRF1, SNRPC, CENPE, ATP5PD, KDM6A, PDE10A, ATMIN, SPECC1L, OBI1, SLC27A4, EIF2S1, INTS3, FSTL1, MORN2, RMRP, ATG13, PCDHA5, PRKAA1, SHC3, NEK11, GPR75, SMYD3, PWWP3B, PCGF2, HEATR6,
IQSEC3, FABP5, GCFC2, FAM3B, SLC41A1, DCAF15, CYP26A1, HNRNPA1, HLA-DMB, LOXL4, KIF9, MOSPD1, KRTAP11-1, BSG, LOC100505767, KIF11, ATXN7L1, NQO1, PCM1, KIF22, MIR19A, PIGO, CRPPA, OPA3, CCNYL1,
GALNT11

Gene set: H3K4me3_megakaryocyte_mm9_1
